Disease: common variable immunodeficiency 5
Species: Xenopus laevis
Database: Alliance of Genome Resources disease annotations
Description: A common variable immunodeficiency that has material basis in homozygous mutation in the CD20 gene (MS4A1) on chromosome 11q13.
Identifier: DOID:0081148
Synonyms: antibody deficiency due to CD20 defect; CVID5; MS4A1-RELATED CONDITION
Parent terms: is a autosomal recessive disease; is a common variable immunodeficiency
Evidence codes: IEA electronic annotation

Associated genes (1):
- ms4a1.L (membrane spanning 4-domains A1 L homeolog): implicated via orthology, IEA based on MS4A1 (Hsa)
